# DPRX

Organism: Homo sapiens
Source: Harmonizome dataset JASPAR Predicted Human Transcription Factor Targets 2025
Set type: transcription factor
Association: target gene-transcription factor associations predicted using known transcription factor binding site motifs
Measurement: association by computational motif search

Genes (985):
OPN1MW3, H4C15, PRR20E, H3C7, CT45A8, DLC1, DEFB119, UGT2B4, IFI44L, ACTR3, HCAR2, PAQR8, CPB2, A1CF, OR6N2, ENTHD1, SLC39A13-AS1, RBMS3, SCG2, IRAG2, RGPD1, ADGRL2, ISY1-RAB43, AKR1C1, CCR5,
CXCL10, RNF141, HCAR3, KLHDC2, CPNE1, SMOC2, OOSP4B, OR2A5, DHDDS, TXNL1, WDR7, BRIP1, AGTR1, WFDC10A, APOH, ARL9, ZNF547, RGS18, BUB1B-PAK6, ARHGEF9, LDHAL6B, CT45A7, OR4C12, AREG, FMO4,
DCLRE1A, OR2W1, TAAR6, VNN1, SELENOP, KCNV2, ECT2, PTPRU, CDH19, KRTAP25-1, RAD21L1, OR12D2, SLC35A3, SLC44A5, TOP3A, AKR1C8, GPATCH2, OR2H2, DEFB128, TF, SCHIP1, ELSPBP1, RRH, KRTAP6-2, GRIK5,
DYNC1LI1, TBCA, SLC22A24, GPHRA, FBF1, OR5AL1, TRIML1, MPZ, SGF29, DHX9, FPGT-TNNI3K, SPATA17, CYGB, SUGCT, MTAP, OR4F3, ZNF43, OR10R2, PFKFB2, RPLP2, TBK1, PRAMEF26, OR5K3, ZNF385C, OR4F15,
TAS2R4, CD207, CDCA7, TLR7, ASIC5, SH3BGRL, UGT2B28, ARHGEF33, FLG, CSDE1, ZIM3, SPINK7, RAMACL, BTNL3, CPA4, SRRM1, SPINT4, OLFM3, ZNF701, ADH7, TNPO2, SPMIP3, PROK1, LINC02762, MAST2,
NEDD9, RAP1B, KLHL8, MED11, FGF7, AGXT, VGLL1, OR7A5, RSU1, BOLA2B, TAL2, POC1B-GALNT4, GALNT3, SFTPA2, STRADB, PKN2, PCDHA3, RPS11, CRYZL1, CCL18, CYLC2, SPNS1, ABCA9, CCNY, IFNK,
LYG2, RABGAP1L, MAP2K5-DT, COMMD2, DYRK1A, LRRC39, ERI1, AKAP17A, FDXACB1, LMOD1, PRPS1L1, SEPTIN14, DNAJC5B, OR52N4, PCNA, CDS2, CD1E, POLR1E, LRIT2, OR4C3, RNF180, SLC25A15, VN1R4, MBD4, PTRH2,
CT45A10, CUL1, MBTPS2, DEFB134, PRSS58, TP53RK, RERG, ZBBX, OR2F2, ANKRD22, PKD2L2, ENDOU, KRTAP5-2, VMP1, OR4K14, KMO, AADACL2, CD52, AFTPH, SNX25, PCDHGA7, DAB2, TCEAL2, OR7G2, NIPA1,
LIN37, CES5A, RWDD2B, YIPF5, FTO, OR8H1, MRPL50, ALKBH7, PATE2, EFHC1, CDH10, LCE7A, ARL17B, ATP1B4, PRPH2, NUP205, WIPI2, ZFYVE27, API5, MAP3K7, EMD, HYPK, DNAAF10, KRTAP19-7, NUBP2,
TOMM5, KRTAP20-3, PRPSAP2, NLRP8, GP5, ATP13A5, OR4K2, KCNAB1, CCDC47, TTYH1, CTAGE8, CSRP1, TNFAIP6, RABEP2, TRAF3IP3, LGALS3, TVP23C-CDRT4, NHLRC2, SLC37A1, ASDURF, CACYBP, COPS3, EEF1A1, VAMP7, LPCAT2,
OR2L2, MMRN1, RGS5, MAP4K4, ATXN3L, OR2L5, GAGE12B, P2RY13, ZP4, DYTN, SPATC1L, ATP6V0D2, OAS2, SMCR8, PNKD, IRGM, RNF43, DIMT1, IPO11, DDX50, OR5F1, CYP4Z1, CYP3A7-CYP3A51P, RAB9B, ZNF566,
LDHAL6A, PLA1A, OR52A5, CLEC12B, CIMIP1, KDM4C, CXCR6, OR51M1, TBR1, FABP3, HYAL4, CDH11, CAMK1G, SLC14A2, DHRS7C, IGFL2, TSPAN11, IFNE, OR4K5, MBD3L4, SOAT2, APOBEC3G, ABCG1, NANOS2, MPLKIP,
ASPN, ABCA6, CCNJ, BLOC1S2, PLK2, FCRLB, SPATA45, ADD2, THSD4, RBM19, TRIM43B, CEP63, GDNF, DYNLT5, FLRT3, GET1, MBD3L2B, ARID3B, HTR1F, HMGB4, HTR1E, ARSH, LMNB1, ZNF483, OGG1,
KLHDC1, ZNF683, ZNF184, NFIB, NKAPD1, ZNF358, PYCR2, ILF2, NAV3, TMEM74, SERPINB12, PTGDR2, LILRA2, PODXL, STAMBPL1, GNAO1, DNAJB14, GPNMB, IL7, GARIN1B, OR8D4, RBM39, JADE2, BECN2, PCOLCE,
TAF8, RAB27B, MAP1LC3B2, GNAI3, ANKAR, FEN1, UNC5B, GPBAR1, CARD6, OR8B4, OR5AU1, GALNT18, PIWIL2, BLOC1S6, OR2T4, RPP30, HELB, ABCA12, SCNN1B, RB1, YIPF1, DIDO1, TYRP1, DGKD, EBF3,
DGAT2L6, COX8A, TULP1, RAD17, DEFB109B, MIURF, SYT1, PRAMEF4, PRAMEF11, SLC27A3, CTSC, RNF7, GNPNAT1, DEFB121, BLOC1S1, RIMS1, OR52M1, SMAD3, TMEM53, SLC5A7, KRTAP19-6, OR5P3, BPNT1, SLC25A21, ZNF474,
PCDHGA4, OR12D1, NIPSNAP3B, TARDBP, IPO5, CYP3A5, NDUFS4, EDEM2, PLAGL1, OR4L1, PM20D2, VWA5B2, HNRNPCL4, DTX4, GLRX, MRPS34, MPP4, ZNF284, TXLNA, DPYSL5, CLDN23, ABHD4, WDR3, ABCD3, USH2A,
NLGN4Y, TBKBP1, CSN1S1, ALDH1A1, KIF5C, CAPZA1, IMPG2, MRPL40, ZNF22, SERPINA3, FCAR, BID, CRYGB, TRAPPC3L, CACNA2D4, JADE3, NEBL, ZNF671, DEFB104A, ADAM23, DNAJB6, WDR5, CLEC17A, FZD9, PCK1,
PIP5K1A, FSD1L, ZSCAN4, C1GALT1C1L, SAA2, TAF11L14, SYT16, TMTC3, CEP290, SLC39A9, EDC3, KRT12, RASGRP1, EYS, MRPL13, VPS39, NDST1, GMNN, USP25, TMEM139, TGFBR3, HEPH, R3HCC1L, KRR1, ZNF778,
ZGLP1, CCDC70, ZNF475, UPK1B, PYDC5, TNIP1, TBC1D3I, KRTAP3-1, SCN1A, GNLY, PCDHGB3, TADA1, PHC1, NPL, MAFF, PPP1R3C, HMGN5, DIS3L2, THBS2, RELCH, PIGN, ZNF30, GPHB5, ZBTB49, LYAR,
ROCK2, KNL1, RITA1, GPR148, ZNF143, SCAMP1, RAB8B, RPL22L1, TMEM106C, TMEM14C, CAMLG, SPDYE13, CARD16, ALDH1L1, RPL15, FOXR1, S100G, MUC20, OR5L2, TPGS1, OR51V1, RMDN2, SERF1A, SERF1B, MYO3B,
OR52I1, EFHD1, SLFN12L, CD86, EDDM3B, COX7A2, LINC02560, DSCAM, OR5C1, NOX5, MED21, EXOC1, OR52E1, BACC1, OR5K2, WDR20, CYP27A1, KRT3, SLAIN2, IFNAR2, MORF4L1, PPY, ACOT4, OR2AP1, MAGEB1,
ZNF749, CYFIP2, TMOD1, KAT8, MMACHC, CLEC7A, FBXO16, CFAP69, TAF1L, APBB3, TAS2R60, SLC35A4, SPDYA, FOXK1, DCLRE1B, PHLDB2, LPGAT1, SNX27, DAZL, TIRAP, LCE1A, TRIOBP, CCDC192, SLC25A33, RNF11,
BIRC2, CT45A5, MMADHC, NDUFAF3, B3GNT8, ZNF441, CFAP300, OR13F1, FCRL4, DEFB123, FOXR2, PRR23D2, PRRC1, NAPSA, FUT3, PSMD13, SIRT3, SPNS3, UBD, NTS, SPDYE6, CSMD1, SRPK2, MGAT4C, LHPP,
BTNL2, CGB5, FITM1, BZW1, SLC38A1, TIPRL, PRRG2, ULBP2, YIPF3, GPATCH1, STK38L, ZNF705G, S100Z, PRRX1, POU2F1, RYR1, SNRNP200, COPS2, SERHL2, OR10Z1, SPINK6, TMEM45A, TRIM40, IFT22, SH2D3C,
GPR32, BNIP5, ENG, NDUFA2, AASDHPPT, NOS1AP, ACSS2, RPF1, FGA, GSK3A, DEDD, OR56B4, UQCC2, IFNG, ACOT9, PCDHGA6, FAM229A, YIPF6, TGIF2LY, TGIF2LX, CTDNEP1, GULP1, TAS2R13, SLC12A6, NAA16,
ZNF260, FAM111B, SEC11C, COPB2, CYP4A22, LAIR1, FUT2, MAP4K2, TSPO2, PLET1, CHMP5, GJD2, SYBU, IGSF6, GRIA2, LIMK1, DICER1, OR11H6, UGT2B15, ODAM, GRM2, KRTAP1-3, TTLL10, DAND5, SLC17A2,
NUP210L, EIF5AL1, ZNF843, OPN1LW, OR52E5, KCNMB3, PARN, BFAR, SPRR2B, OR5M9, ABL1, GPR52, PTGR2, TMPRSS11E, ALDH8A1, PNLIPRP3, CABP2, FAM114A1, MPP3, GOLGA8B, ADCY10, SAMD15, OR9I1, GCNT1, TAAR5,
SLC47A1, KRTAP10-11, OR2AG1, DPPA2, NEK2, CBLL1, AARSD1, PRPF8, MRPS35, FAM180B, NPIPA5, LENG8, GPR141, POLR3E, MSH3, CCL26, HVCN1, TFEC, CISD1, KRTAP9-1, DNAH14, GLOD5, DSG1, RNASE1, COMMD3,
DPM1, HOXC6, MT3, KLHL28, HOXC12, OR4D2, NREP, PNLIP, UBN2, FDPS, MAP1S, GASK1A, GJC3, GPRASP1, ESD, OR51A2, OR1L8, HTR4, PRR27, DDX5, CCL15, TNRC6B, ALG13, CCDC149, MRPS23,
CAPN8, CYP1A2, OR6C68, KCNU1, ZNF609, TMPRSS11A, CEACAM21, CCIN, MSH4, BBX, HIF1AN, MIB2, NOLC1, KRTAP4-1, SYNE1, CDH26, ARID5B, OR52N1, LCE6A, TEX51, CDC42SE2, OR5K4, OR51A4, ASRGL1, ANAPC16,
ZNF585A, FICD, GRWD1, NPIPB6, ZNF501, KCNN2, WSCD1, IL17RB, AMELX, SDR42E1, BTN3A3, CEPT1, CORO1A, GPR82, SLC16A12, ATXN7L3B, GRIA1, GOLT1A, PCDHA12, SEC14L6, OR52B6, H2BC9, ALCAM, NRM, GABRA2,
CXXC1, HNMT, CDH18, PRR5L, TYR, DAD1, PIGG, ZNF721, KPTN, AMOTL2, GFI1B, SPANXA2, GRAMD1B, KIFAP3, FAM184A, RPAIN, OR6S1, ASCL5, PTGES2, CCDC159, CRK, TRIM61, IKBKB, OR2B11, WDR41,
ZNF341, FKBP11, HSD17B13, ASCC1, GATAD1, RB1CC1, PHTF2, IL12RB2, PAX4, THEMIS, IFI6, DDX19B, AARS1, PIGU, ASB11, NAPEPLD, CAV1, FUBP3, H3C13, H2BN1, SAMSN1, OR8D2, MOB1B, OR1Q1, OOSP4A,
DEFB132, KCNH8, HAO2, BCL2L2, CHAC2, PDPK1, TNFSF18, SMPDL3B, VEGFD, LRTM3, IFNA5, LYZL2, ZNF517, NCAPG2, CCR1, KLHL20, NDN, IGBP1, ZBTB8A, PLAC8L1, FGFBP3, IGSF5, APOM, TTC1, AMY1C,
IL33R, IL18R1, ZNF770, BCL2L12, CD200R1L, LYRM9, ZNF17, G6PC1, ZEB2, OR14A16, SCLY, NSF, MRFAP1L2, TMC3, NUGGC, PDZD2, H2BC4, HLA-DRA, NIPSNAP2, RPL28, OR56B1, TTC38, UNC50, COA5, INSIG1,
WDR36, CRY2, TRIM49B, NEUROD6, TRIM49C, LRRC49, IQCJ, LRRTM3, UMPS, MYADML2, PTPRA, NOP53, PCDHGA11, TXNDC9, FMN1, RNF150, ACOD1, ATXN7L2, ZNF274, MRLN, OR2L8, FKBP1C, ARHGAP9, LPAR6, MDFIC,
IFITM10, MTHFR, PTPN1, EVI2A, GADD45A, PRPF38A, NAMPT, P2RY10, NCKAP1L, SLC25A12, DCTN3, PRSS48, AKR1D1, PNMA8C, PBOV1, NOL6, IHO1, HPR, CDC42EP3, TRMU, SLF1, FRS2, ATP6V1G3, CLCN4, CAMSAP3,
PCGF3, CARMIL1, SPATA6L, CTAGE15, SEPSECS, VPS37B, IMPG1, RDH12, KRT33B, LGSN, OR51E1, BABAM2, FAF1, RPL27, SPRYD4, NECTIN3, DSPP, PPARGC1A, HDAC6, SIRPA, INTS10, ACAD10, DEFB125, AMBN, G2E3,
KCTD3, EMCN, TMPRSS7, TRIM59, CFHR3, MESP2, SATB2, TMPRSS11D, SINHCAF, REG3G

Link: https://ncbi.nlm.nih.gov/gene/503834
